Set: PMC5354678-oncotarget-08-10531-s007.xlsx-Chea Up PIK3Ca Altered T Test s-Unnamed 14
Species: Homo sapiens
Database: Enrichr library Rummagene signatures
Study: PMC5354678
Set type: gene sets mined from supplementary tables of open-access papers
Resource: https://rummagene.com/

Labelled up (11):
- DNAJB12 (DnaJ heat shock protein family (Hsp40) member B12)
- PCDH15 (protocadherin related 15)
- LIN7B (lin-7 cell polarity scaffold B)
- WNT16 (Wnt family member 16)
- ZNF112 (zinc finger protein 112)
- DSCAML1 (DS cell adhesion molecule like 1)
- ZNF740 (zinc finger protein 740)
- NOS2 (nitric oxide synthase 2)
- PIP4K2B (phosphatidylinositol-5-phosphate 4-kinase type 2 beta)
- IRX3 (iroquois homeobox 3)
- PNN (pinin, desmosome associated protein)
